MYADML2 (Homo sapiens): relations recorded in curated interaction databases

MYADML2 interacts with AQP6 (IntAct/BioGRID) [PMID 32296183]; ARL13B (IntAct/BioGRID) [PMID 32296183]; CD79A (IntAct/BioGRID) [PMID 32296183]; COMT (IntAct/BioGRID) [PMID 32296183]; EVI2B (IntAct/BioGRID) [PMID 32296183]; FAM209A (IntAct/BioGRID) [PMID 32296183]; GPR152 (IntAct/BioGRID) [PMID 32296183]; GPX8 (IntAct/BioGRID) [PMID 32296183]; PDZK1IP1 (IntAct/BioGRID) [PMID 32296183]; RNF185 (IntAct/BioGRID) [PMID 32296183]; SLC10A1 (IntAct/BioGRID) [PMID 32296183].